Structure: ABalap
Species: Caenorhabditis elegans
Database: WormBase anatomy annotations
Description: embryonic cell
Identifier: WBbt:0006101
Parent terms: is a embryonic cell

Genes expressed here (20):
- ceh-13 (Homeobox protein ceh-13): WBPaper00002941; WBPaper00003508; WBPaper00005094
- ceh-43 (Homeobox domain-containing protein;Homeobox protein ceh-43): WBPaper00004947
- cnd-1 (Neurogenic differentiation factor 1): WBPaper00004409; WBPaper00031983
- egl-18 (Putative transcription factor egl-18): WBPaper00004833
- elt-6 (Transcription factor elt-6): WBPaper00004833
- glp-1 (glp-1/Notch intracellular domain): WBPaper00001941
- hcp-3 (Histone H3-like centromeric protein hcp-3): uncertain, WBPaper00005281
- inx-3 (Innexin-3): WBPaper00005835
- mes-3 (Polycomb protein mes-3): WBPaper00005019
- mrg-1 (Mortality factor related protein 1): WBPaper00028985
- nhr-2 (Nuclear hormone receptor family member nhr-2): WBPaper00002779
- plp-1 (Transcriptional activator plp-1): WBPaper00032400
- scc-1 (Sister chromatid cohesion protein 1): WBPaper00005937
- sdz-33 (F-box associated domain-containing protein sdz-33): WBPaper00024645
- sdz-36 (SKN-1 Dependent Zygotic transcript): WBPaper00024645
- sdz-4 (F-box domain-containing protein): WBPaper00024645
- sun-1 (Sun domain-containing protein 1): WBPaper00006526
- tbx-37 (T-box protein 37): WBPaper00013403
- tbx-38 (T-box protein 38): WBPaper00013403
- unc-40 (Netrin receptor unc-40): WBPaper00002571
